Cell type: airway submucosal gland ciliated duct cells, lung
Species: Homo sapiens
Database: Human Reference Atlas ASCT+B tables
Located in: ciliated ducts of bronchial submucosal gland
Organ: lung

Gene markers (10):
TUBA1A TSPAN1 FOXJ1 DYNLRB2 CDH1 ELF3 FXYD3 RSPH1 TUBB4B EPCAM

Protein markers (2):
- FOXJ1 (forkhead box J1)
- TUBA1A (tubulin alpha 1a)
